Organism: Mus musculus
Source: Gene Ontology annotations
Aspect: biological process
Evidence codes: IDA direct assay; IEA electronic annotation; IMP mutant phenotype; ISO sequence orthology; ISS sequence or structural similarity

Genes annotated directly (16):
- Aida (axin interactor, dorsalization associated): involved in, IMP (has input Axin1) PMID:17681137
- Akain1 (A kinase anchor inhibitor 1): acts upstream of or within, IDA (negatively regulates protein-containing complex assembly) PMID:25653177
- Clu (clusterin): involved in, ISS (has output BAK complex); IEA; ISO
- Crbn (cereblon): involved in, ISO; IEA
- Ctnnbip1 (catenin beta interacting protein 1): involved in, IEA; ISO; ISS (part of negative regulation of transcription by RNA polymerase II; part of negative regulation of canonical Wnt signaling pathway) PMID:11751639
- Ddx3x (DEAD box helicase 3, X-linked): involved in, ISS; ISO
- Dnajc15 (DnaJ heat shock protein family (Hsp40) member C15): acts upstream of or within, IMP (negatively regulates protein-containing complex assembly) PMID:23530063
- Gba1 (glucosylceramidase beta 1): acts upstream of or within, IMP (occurs in midbrain; has input Snca) PMID:23707074
- Hsf1 (heat shock factor 1): involved in, ISS (has input UniProtKB:P12956; has input UniProtKB:P13010); IEA
- Hspa5 (heat shock protein family A (Hsp70) member 5): involved in, ISS
- Isl1 (ISL1 transcription factor, LIM/homeodomain): involved in, ISO; IEA
- Lcmt1 (leucine carboxyl methyltransferase 1): acts upstream of or within, ISO
- Lmo4 (LIM domain only 4): acts upstream of or within, IDA PMID:19666821 | involved in, IDA (has input Lhx3; has input Ldb1) PMID:18539116
- Nop53 (NOP53 ribosome biogenesis factor): involved in, ISS; IEA; ISO
- Psen2 (presenilin 2): acts upstream of or within, IDA PMID:19376115
- Sorl1 (sortilin-related receptor, LDLR class A repeats-containing): involved in, ISS; IEA; ISO

Genes annotated directly: involved in, ISO (9):
- Cldn7 (claudin 7)
- Tmc8 (transmembrane channel-like gene family 8)
- Ulk1 (unc-51 like kinase 1)
- Eif4ebp1 (eukaryotic translation initiation factor 4E binding protein 1)
- Pex5 (peroxisomal biogenesis factor 5)
- Xaf1 (XIAP associated factor 1)
- Stxbp1 (syntaxin binding protein 1)
- Svip (small VCP/p97-interacting protein)
- Lamp2 (lysosomal-associated membrane protein 2)

Genes annotated directly: involved in, IEA; ISO (13):
- Cdc42 (cell division cycle 42)
- Cryab (crystallin, alpha B)
- Ep300 (E1A binding protein p300)
- Gsk3b (glycogen synthase kinase 3 beta)
- Hdac6 (histone deacetylase 6)
- Ift54 (intraflagellar transport 54)
- Oprd1 (opioid receptor, delta 1)
- Prkcz (protein kinase C, zeta)
- Raf1 (Raf1 proto-oncogene, serine/threonine kinase)
- Riok3 (RIO kinase 3)
- Sost (sclerostin)
- Src (src proto-oncogene, non-receptor tyrosine kinase)
- Tfip11 (tuftelin interacting protein 11)

Further genes annotated to more specific terms (111):
- Abhd17a (abhydrolase domain containing 17A)
- Abhd8 (abhydrolase domain containing 8)
- Add1 (adducin 1)
- Add2 (adducin 2)
- Add3 (adducin 3)
- Ankrd27 (ankyrin repeat domain 27)
- Arfgef1 (ARF guanine nucleotide exchange factor 1)
- Arhgef2 (Rho/Rac guanine nucleotide exchange factor 2)
- Arhgef7 (Rho guanine nucleotide exchange factor)
- Avil (advillin)
- Bbs4 (Bardet-Biedl syndrome 4)
- Birc2 (baculoviral IAP repeat-containing 2)
- Capg (capping actin protein, gelsolin like)
- Capn1 (calpain 1)
- Capza1 (capping actin protein of muscle Z-line subunit alpha 1)
- Capza1b (capping actin protein of muscle Z-line subunit alpha 1B)
- Capza2 (capping actin protein of muscle Z-line subunit alpha 2)
- Capza3 (capping actin protein of muscle Z-line subunit alpha 3)
- Capzb (capping actin protein of muscle Z-line subunit beta)
- Cdh5 (cadherin 5)
- Clip3 (CAP-GLY domain containing linker protein 3)
- Cptp (ceramide-1-phosphate transfer protein)
- Csnk1a1 (casein kinase 1, alpha 1)
- Cyrib (CYFIP related Rac1 interactor B)
- Dact1 (dishevelled-binding antagonist of beta-catenin 1)
- Dkk1 (dickkopf WNT signaling pathway inhibitor 1)
- Dyrk1a (dual-specificity tyrosine phosphorylation regulated kinase 1a)
- Eml2 (echinoderm microtubule associated protein like 2)
- Eps8 (EGFR pathway substrate 8)
- Evl (Ena-vasodilator stimulated phosphoprotein)
- Fam120a (family with sequence similarity 120, member A)
- Fbxl2 (F-box and leucine-rich repeat protein 2)
- Fhod3 (formin homology 2 domain containing 3)
- Fkbp4 (FK506 binding protein 4)
- Flii (flightless I actin binding protein)
- Gsn (gelsolin)
- Hip1r (huntingtin interacting protein 1 related)
- Hmgb1 (high mobility group box 1)
- Hspa8 (heat shock protein family A (Hsp70) member 8)
- Ifi207 (interferon activated gene 207)
- Igtp (interferon gamma induced GTPase)
- Inpp5j (inositol polyphosphate 5-phosphatase J)
- Irgm1 (immunity-related GTPase family M member 1)
- Irgm2 (immunity-related GTPase family M member 2)
- Jam3 (junction adhesion molecule 3)
- Jmjd6 (jumonji domain containing 6)
- Kank1 (KN motif and ankyrin repeat domains 1)
- Kank2 (KN motif and ankyrin repeat domains 2)
- Kank3 (KN motif and ankyrin repeat domains 3)
- Kank4 (KN motif and ankyrin repeat domains 4)
- Kif14 (kinesin family member 14)
- Lefty1 (left right determination factor 1)
- Lmod1 (leiomodin 1 (smooth muscle))
- Lmod2 (leiomodin 2 (cardiac))
- Lmod3 (leiomodin 3 (fetal))
- Map2 (microtubule-associated protein 2)
- Map3k7 (mitogen-activated protein kinase kinase kinase 7)
- Mapre1 (microtubule-associated protein, RP/EB family, member 1)
- Mefv (Mediterranean fever)
- Mkks (McKusick-Kaufman syndrome)
- Myadm (myeloid-associated differentiation marker)
- Nlrc3 (NLR family, CARD domain containing 3)
- Nol3 (nucleolar protein 3 (apoptosis repressor with CARD domain))
- Ogt (O-linked N-acetylglucosamine (GlcNAc) transferase (UDP-N-acetylglucosamine:polypeptide-N-acetylglucosaminyl transferase))
- Park7 (Parkinson disease (autosomal recessive, early onset) 7)
- Pecam1 (platelet/endothelial cell adhesion molecule 1)
- Pfn2 (profilin 2)
- Prkcd (protein kinase C, delta)
- Prrt2 (proline-rich transmembrane protein 2)
- Ptger4 (prostaglandin E receptor 4 (subtype EP4))
- Rdx (radixin)
- Rpl13a (ribosomal protein L13A)
- Scin (scinderin)
- Sgk1 (serum/glucocorticoid regulated kinase 1)
- Sirt2 (sirtuin 2)
- Slit2 (slit guidance ligand 2)
- Snca (synuclein, alpha)
- Sox9 (SRY (sex determining region Y)-box 9)
- Ssh1 (slingshot protein phosphatase 1)
- Ssh2 (slingshot protein phosphatase 2)
- Ssh3 (slingshot protein phosphatase 3)
- Stmn1 (stathmin 1)
- Stmn2 (stathmin-like 2)
- Svil (supervillin)
- Syt11 (synaptotagmin XI)
- Tbcd (tubulin-specific chaperone d)
- Thra (thyroid hormone receptor alpha)
- Tlr2 (toll-like receptor 2)
- Tmod1 (tropomodulin 1)
- Tmod2 (tropomodulin 2)
- Tmod3 (tropomodulin 3)
- Tmod4 (tropomodulin 4)
- Tmsb15b2 (thymosin beta 15b2)
- Tmsb4x (thymosin, beta 4, X chromosome)
- Tpm1 (tropomyosin 1, alpha)
- Trem2 (triggering receptor expressed on myeloid cells 2)
- Trim11 (tripartite motif-containing 11)
- Trim30a (tripartite motif-containing 30A)
- Trim31 (tripartite motif-containing 31)
- Trim65 (tripartite motif-containing 65)
- Trim9 (tripartite motif-containing 9)
- Tubb4a (tubulin, beta 4A class IVA)
- Twf1 (twinfilin actin binding protein 1)
- Twf2 (twinfilin actin binding protein 2)
- Vdac2 (voltage-dependent anion channel 2)
- Vil1 (villin 1)
- Vill (villin-like)
- Vps35 (VPS35 retromer complex component)
- Zdhhc12 (zinc finger, DHHC domain containing 12)
- Zfp827 (zinc finger protein 827)
- Znfx1 (zinc finger, NFX1-type containing 1)

GO term: negative regulation of protein-containing complex assembly
Any process that stops, prevents, or reduces the frequency, rate or extent of protein complex assembly.
Identifier: GO:0031333
Synonyms: down regulation of protein complex assembly; down-regulation of protein complex assembly; downregulation of protein complex assembly
Parent terms: is a regulation of protein-containing complex assembly; is a negative regulation of cellular component organization
Regulates: negatively regulates protein-containing complex assembly
Child terms with annotated genes: negative regulation of RNA polymerase II transcription preinitiation complex assembly (2); negative regulation of protein polymerization (67); negative regulation of protein oligomerization (3); negative regulation of integrin activation (3); negative regulation of SNARE complex assembly (3); negative regulation of podosome assembly (1); negative regulation of AIM2 inflammasome complex assembly (2); negative regulation of non-canonical inflammasome complex assembly (2); negative regulation of nodal receptor complex assembly (1); negative regulation of NLRP3 inflammasome complex assembly (20); negative regulation of formation of translation preinitiation complex (1); negative regulation of ripoptosome assembly involved in necroptotic process (2); negative regulation of death-inducing signaling complex assembly (2); negative regulation of VCP-NPL4-UFD1 AAA ATPase complex assembly (1); negative regulation of Wnt-Frizzled-LRP5/6 complex assembly (1); negative regulation of shelterin complex assembly (1); negative regulation of beta-catenin-TCF complex assembly (2); negative regulation of clathrin coat assembly (1)
